Set: BL1095 (DYRK2)
Species: Homo sapiens
Database: Harmonizome dataset NURSA Protein Complexes
Set type: protein complex
Association: protein-protein complex associations by identification of protein in complex recovered using IP-MS
Measurement: protein complex by immuno-precipitation followed by mass spectrometry

Genes (160):
ACTB, ACTC1, ACTL6A, ADAMTS1, AIMP1, ANLN, API5, ARCN1, ARFGAP2, ATE1, BAG6, CBX8, CCAR2, CCT3, CCT4, CCT5, CCT8, CLTC, CNOT1, CNOT9, COPA, COPG1, CTNND1, DARS1, DCD,
DDB1, DDX19A, DDX39A, DDX5, DEK, DIDO1, DSP, EEF1A1, EEF1A2, EEF1B2, EEF1D, EEF1G, EFTUD2, EHBP1L1, EIF4A2, EIF4A3, EPRS1, EXOSC2, FASN, FHL2, FHL3, FLNA, GAPDH, GATAD2A, GATAD2B,
GCN1, GTF2I, HCFC1, HDAC1, HDLBP, HMCN1, HNRNPK, HNRNPLL, HNRNPU, HPS4, HSP90AA1, HSP90AB1, HSP90B1, HSPA1A, HSPA1B, HSPA1L, HSPA5, HSPA6, HSPA8, HSPB1, IARS1, IGFBP3, IQGAP1, ITPA, KARS1,
KCNQ5, LARS1, LMNA, LMNB1, LRRC40, MAD1L1, MARS1, MATR3, METTL3, MSH2, MTMR10, NACC1, NDRG1, NIBAN2, NPM1, NUCLEOLIN, NUMA1, PARP1, PCBP1, PCBP2, PCMT1, PDCD10, PHGDH, PLIN3, POLR1E,
PRDX1, PRKAR2A, PSME3, PTBP1, QKI, RAB10, RAB3GAP1, RAB5A, RAD50, RANBP2, RARS1, RAVER1, RAVER2, RBBP4, RBM39, RFC2, RFC4, RFC5, RIF1, RPA1, RPRD2, RPS3, RPS4X, RUVBL1, RUVBL2,
SEPTIN2, SEPTIN9, SFPQ, SHROOM3, SMARCAD1, SMARCB1, SMARCE1, SMC1A, SMC3, SMC4, STK25, TARDBP, TBC1D15, TFE3, TJAP1, TLN1, TNPO2, TPR, TRIM25, TRIM28, TRIP13, TUBA1B, TUBA1C, TUBA3E, TUBA4A,
TUBB, TUBB2B, TUBB3, TUBB4B, TUBB6, VEZF1, VIM, WRNIP1, XPO1, XYLT1
